Organism: Homo sapiens
Source: KEA3, STRING library
Content: functional partners from STRING

Associated proteins (600):
A1BG-AS1, AARS1, AARS2, ABCA3, ABRAXAS1, ADCK2, ADGRA2, ADGRB3, AFF3, AFF4, AGK, AGR3, AHCTF1, AMN1, ANAPC7, ANKIB1, ANKK1, ANLN, AP2B1, APEX1, API5, ARC, ARFGAP2, ARHGAP45, ARHGEF2,
ARID2, ARID4A, ARPC5, ARSA, ASF1A, ASF1B, ATM, ATP5PF, ATP7A, ATP7B, ATRIP, ATRX, AURKA, AURKB, AURKC, BAIAP2, BATF3, BCLAF1, BOD1L1, BPTF, BRAT1, BRCA1, BRD1, BTBD7, BTG1,
C2CD4C, C2CD5, CAPN1, CAPN2, CAPN3, CAPN8, CAPN9, CBFB, CBX4, CBX5, CBX6, CCDC85A, CCNT1, CDAN1, CDC23, CDC25A, CDC25C, CDC42, CDC42BPB, CDC45, CDC5L, CDC7, CDCA8, CDK3, CDK5RAP2,
CDR2, CDR2L, CDT1, CENPE, CENPK, CEP170, CEP76, CGAS, CHAF1A, CHAF1B, CHD1, CHD8, CHEK1, CHEK2, CHRNA1, CHRNA10, CHRNA2, CHRNA3, CHRNA4, CHRNA5, CHRNA6, CHRNA9, CHRNB1, CHRNB2, CHRNB3,
CHRNB4, CHRND, CHRNE, CHRNG, CHTF18, CLIP1, CLK1, CLNS1A, CNOT3, CNTNAP3, CRAMP1, CRKL, CSNK1A1, CSNK1D, CSNK1E, CSNK2A2, CSNK2B, CSPG5, CSPP1, CTSS, CUL1, CUL3, CWC22, CWC27, DAPL1,
DCTD, DGKZ, DHX16, DIRAS1, DISP3, DLGAP1, DLGAP2, DLGAP3, DLGAP4, DLGAP5, DMAP1, DNAJB7, DNAJC7, DPYD, DPYSL3, DYNLL1, EDC3, EFHD1, EFHD2, EFNB2, EIF1AD, EIF2AK1, EIF2B4, EIF3A, EIF4A2,
EIF4E, EIF4ENIF1, EIF4G1, EIF4G2, ELFN2, EPB41L4A, EPHX3, ERGIC2, ESF1, EXO1, EYA3, FANCD2, FANCI, FBXL19, FCRL2, FERMT1, FERMT2, FGFR1OP2, FGFR2, FIBP, FKBPL, FLRT3, FMNL2, FN3K, FNDC4,
FNIP2, FOXK1, FSHB, FUBP1, FUBP3, GAPVD1, GINS1, GMNN, GNB3, GOLGA4, GOLM1, GPSM1, GRAP, GRWD1, GSE1, GSPT1, H1-0, H1-1, H2AC18, H2AC20, H2AX, H3-7, H3C1, H3C3, H3C4,
H3C6, H4C1, H4C11, H4C12, H4C13, H4C14, H4C15, H4C16, H4C2, H4C3, H4C4, H4C5, H4C6, H4C8, H4C9, HACD1, HACD2, HACD3, HACD4, HACE1, HASPIN, HAT1, HDAC2, HELQ, HIC2,
HIRA, HLF, HMGB1, HMGB3, HNRNPAB, HNRNPDL, HNRNPH1, HNRNPL, HPS6, HSCB, HTR3A, HTR3B, HTR3C, HTR3D, HTR3E, HUS1, HUS1B, HYDIN, ICMT, IL11, IL1RAPL1, IL1RAPL2, INCENP, INPP1, INTS8,
IP6K3, IPMK, IPO4, IPO5, IRAG2, JAK1, JAK2, JARID2, JUP, KDM2A, KHSRP, KIAA0319, KIAA0319L, KIF15, KIF18A, KIF18B, KIF19, KIF20A, KIF21A, KIF22, KIF23, KIF2A, KIF2C, KIF6, KIFC1,
KLF2, KMT5A, KPNA1, KPNA3, KRI1, LARS2, LEMD3, LENG8, LGI2, LHCGR, LIG1, LIMD2, LINGO1, LINGO2, LMNB2, LPGAT1, LRFN2, LRRC4B, LRRC4C, LRRTM2, LSM7, LUZP4, LYAR, MAGEE1, MAPRE1,
MARCHF4, MARK2, MAU2, MBD3, MBIP, MBP, MCIDAS, MCM2, MCM3, MCM4, MCM5, MCM6, MCM7, MCM8, MCPH1, MDC1, MED25, MEF2D, METTL15, MICAL2, MINDY1, MLC1, MLEC, MMS22L, MORC2,
MRPL32, MRPL34, MVD, NAA20, NASP, NBN, NBPF12, NCAPG2, NCAPH, NDFIP1, NDFIP2, NDUFA3, NDUFS2, NDUFS3, NDUFS7, NDUFS8, NEGR1, NEK1, NEK4, NF1, NFATC2, NIPBL, NKD1, NLRP11, NMNAT1,
NMNAT3, NOL12, NOP9, NOVA1, NRARP, NSMCE1, NTNG2, NTRK1, NXF1, NXF2, NXF2B, NXF3, NXF5, ORC4, PAN2, PAPOLA, PARL, PAXIP1, PCF11, PCNA, PCSK1, PEG3, PHACTR2, PHF8, PI4KB,
PIK3C2B, PKDCC, PLEKHG5, PLK1, PLOD2, PLRG1, PNKD, POGZ, POLA2, POLE, POLG, POLQ, PPIG, PPP1CB, PPP1R12A, PPP1R18, PPP1R7, PPP1R9A, PPP1R9B, PPP2CA, PPP2R5E, PPP4R3B, PRDM10, PRIM1, PRKAG1,
PRKDC, PRP4K, PRPF38A, PRPF39, PRRC2A, PRRC2C, PSMC6, PSMD6, PSMF1, PSMG3, PTDSS1, PTPN11, PTPN2, PUM3, PXDN, QKI, RACGAP1, RAD17, RAD23A, RAD23B, RAD54L, RAD9A, RAD9B, RAF1, RANBP6,
RASSF2, RBBP7, RBM22, RBM23, RBM25, RBM27, RBM39, RBM4, RBM45, RBM8A, RCC2, RELCH, REV3L, RFC1, RHBDL2, RIOK2, RIPOR2, RMND5A, RMND5B, RMP64, RNF157, RNF8, RNGTT, RPS6, RTF1,
SACM1L, SAP130, SARNP, SASS6, SCAF1, SCAF11, SCAF4, SCAF8, SCAP, SCRN2, SENP3, SENP5, SERINC1, SETD2, SF3A2, SF3A3, SHMT1, SIK2, SIKE1, SLBP, SLC23A2, SLC38A2, SLC46A1, SLC9A8, SLITRK1,
SLITRK3, SLMAP, SMARCA4, SMARCA5, SMARCC2, SMC1A, SMC1B, SMC3, SMC4, SMC5, SMG6, SMPD2, SNAP23, SNIP1, SNRNP27, SNX29, SRD5A1, SREK1, SRGAP2, SRGAP2B, SRGAP2C, SRSF11, SS18L1, STK38, STRADB,
SUDS3, SUGP1, SYCP2L, SYNRG, TAF1, TAF1L, TASOR, TBC1D25, TDRD3, TEN1-CDK3, TEX2, TFCP2, THAP5, TLK2, TMEM150B, TMEM245, TMEM63C, TOE1, TONSL, TOP1, TOPBP1, TP53, TP53BP1, TPR, TPX2,
TRAM2, TRIB2, TRIL, TRMT112, TTBK1, TTBK2, TTC14, TTLL12, TUBA3E, TUBG1, TUBG2, TUBGCP2, TXN2, U2AF2, U2SURP, UBB, UBBP4, UBC, UBE3C, UBL4A, UBL7, UBN2, UBQLN1, UBQLN2, UBQLN3,
UBQLN4, UBQLNL, UBR5, UBXN7, UCN, UHRF2, UIMC1, USP28, USP39, USP8, UTP11, UTP18, VEZF1, VRK1, VRK2, VRK3, VSTM2A, WRN, XPO7, YEATS2, YEATS4, YTHDF1, ZACN, ZBTB21, ZBTB24,
ZBTB26, ZBTB39, ZC3H14, ZC3H3, ZFP14, ZFP28, ZFR, ZIM2, ZMYND11, ZMYND19, ZNF143, ZNF154, ZNF264, ZNF346, ZNF384, ZNF432, ZNF490, ZNF500, ZNF592, ZNF594, ZNF606, ZNF638, ZNF644, ZNF658, ZNF862

Kinase: TLK1 (tousled like kinase 1)
